# PD226312

Organism: Homo sapiens
Source: Probes & Drugs

Targets (9):
- LMNA (lamin A/C): biochemical pActivity 5.55
- HTT (huntingtin): biochemical pActivity 4.45
- NPSR1 (neuropeptide S receptor 1): biochemical pActivity 4.6
- KDM4E (lysine demethylase 4E): biochemical pActivity 4.5
- TGR: biochemical pActivity 4.35
- RORC (RAR related orphan receptor C): biochemical pActivity 5.22
- KMT2A (lysine methyltransferase 2A): biochemical pActivity 4.5
- ALDH1A1 (aldehyde dehydrogenase 1 family member A1): biochemical pActivity 4.55
- GPR55 (G protein-coupled receptor 55): biochemical pActivity 5.53
